Organism: Pseudomonas aeruginosa PAO1
Source: Gene Ontology annotations
Aspect: molecular function
Evidence codes: IEA electronic annotation

Genes annotated directly: enables, IEA (40):
- sdhA (succinate dehydrogenase flavoprotein subunit)
- PA4995 (acyl-CoA dehydrogenase)
- PA5020 (acyl-CoA dehydrogenase)
- PA3593 (acyl-CoA dehydrogenase)
- PA1020 (acyl-CoA dehydrogenase)
- PA2815 (acyl-CoA dehydrogenase)
- PA2325 (hypothetical protein)
- atuD (citronellyl-CoA dehydrogenase)
- PA2550 (acyl-CoA dehydrogenase)
- PA0506 (acyl-CoA dehydrogenase)
- PA3972 (acyl-CoA dehydrogenase)
- PA5187 (acyl-CoA dehydrogenase)
- liuA (isovaleryl-CoA dehydrogenase)
- PA4979 (acyl-CoA dehydrogenase)
- PA4349 (hypothetical protein)
- PA2324 (hypothetical protein)
- PA2597 (hypothetical protein)
- PA2346 (hypothetical protein)
- PA4435 (acyl-CoA dehydrogenase)
- PA1284 (acyl-CoA dehydrogenase)
- PA2355 (FMNH2-dependent monooxygenase)
- PA2552 (acyl-CoA dehydrogenase)
- PA1535 (acyl-CoA dehydrogenase)
- hpaA (4-hydroxyphenylacetate 3-monooxygenase large subunit)
- PA1631 (acyl-CoA dehydrogenase)
- PA0879 (acyl-CoA dehydrogenase)
- PA4199 (acyl-CoA dehydrogenase)
- pyrD (dihydroorotate dehydrogenase)
- PA2330 (hypothetical protein)
- PA0439 (dihydropyrimidine dehydrogenase)
- PA1022 (acyl-CoA dehydrogenase)
- pvcC (paerucumarin biosynthesis protein PvcC)
- gcdH (glutaryl-CoA dehydrogenase)
- PA2347 (hypothetical protein)
- PA1187 (acyl-CoA dehydrogenase)
- PA4994 (acyl-CoA dehydrogenase)
- PA0508 (acyl-CoA dehydrogenase)
- PA0746 (acyl-CoA dehydrogenase)
- PA3939 (hypothetical protein)
- PA0507 (acyl-CoA dehydrogenase)

Further genes annotated to more specific terms (29):
- fadH2 (2,4-dienoyl-CoA reductase)
- PA4852 (hypothetical protein)
- PA0440 (oxidoreductase)
- speA
- PA2909 (cobalt-precorrin-6x reductase)
- PA0386 (coproporphyrinogen III oxidase)
- PA2950 (reductase)
- PA0559 (hypothetical protein)
- PA3129 (tRNA-dihydrouridine synthase C)
- hemF (coproporphyrinogen III oxidase)
- pqqC (pyrroloquinoline-quinone synthase)
- PA2197 (hypothetical protein)
- PA0661 (hypothetical protein)
- PA4986 (oxidoreductase)
- PA1648 (oxidoreductase)
- fadH1 (2,4-dienoyl-CoA reductase)
- wbpA (UDP-N-acetyl-d-glucosamine 6-dehydrogenase)
- atuB (citronellol catabolism dehydrogenase)
- bdhA (3-hydroxybutyrate dehydrogenase)
- PA5524 (short-chain dehydrogenase)
- PA2795 (tRNA-dihydrouridine synthase A)
- PA3507 (short-chain dehydrogenase)
- murB (UDP-N-acetylenolpyruvoylglucosamine reductase)
- sdhB (succinate dehydrogenase iron-sulfur subunit)
- PA1833 (oxidoreductase)
- cysG (siroheme synthase)
- fabI (NADH-dependent enoyl-ACP reductase)
- hemN (oxygen-independent coproporphyrinogen-III oxidase)
- PA2298 (oxidoreductase)

GO term: oxidoreductase activity, acting on the CH-CH group of donors
Catalysis of an oxidation-reduction (redox) reaction in which a CH-CH group acts as a hydrogen or electron donor and reduces a hydrogen or electron acceptor.
Identifier: GO:0016627
Parent terms: is a oxidoreductase activity
Child terms with annotated genes: succinate dehydrogenase activity (3); dihydroorotate dehydrogenase activity (1); oxidoreductase activity, acting on the CH-CH group of donors, NAD or NADP as acceptor (25); oxidoreductase activity, acting on the CH-CH group of donors, oxygen as acceptor (4); oxidoreductase activity, acting on the CH-CH group of donors, quinone or related compound as acceptor (4); coproporphyrinogen dehydrogenase activity (1); oxidoreductase activity, acting on the CH-CH group of donors, with a flavin as acceptor (25); protoporphyrinogen oxidase activity (1)
